Organism: Caenorhabditis elegans
Source: Alliance of Genome Resources curated wild-type expression

Genes expressed here (48):
- acr-5 (Acetylcholine receptor subunit alpha-type acr-5): (Nematoda Life Stage, in situ reporter) PMID:33378642
- ahr-1 (Aryl hydrocarbon receptor protein 1): (Nematoda Life Stage, in situ reporter) PMID:15136141
- ceh-100 (Homeobox domain-containing protein): (L4 larva Ce, expression assay) PMID:32814896
- ceh-14 (LIM/homeobox protein ceh-14): (Nematoda Life Stage, immunohistochemistry) PMID:10774727; (Nematoda Life Stage, in situ reporter) PMID:33378642; 2 more
- ceh-21 (Homeobox protein ceh-21): (L4 larva Ce, in situ reporter) PMID:32814896
- ceh-30 (Homeobox protein ceh-30): (L4 larva Ce, in situ reporter) PMID:32814896
- ceh-38 (Homeobox protein ceh-38;One cut domain family member): (L4 larva Ce, in situ reporter) PMID:32814896
- ceh-39 (Homeobox protein ceh-39): (L4 larva Ce, in situ reporter) PMID:32814896
- ceh-41 (Homeobox domain-containing protein): (L4 larva Ce, in situ reporter) PMID:32814896
- ceh-44 (Homeobox protein cut-like ceh-44): (L4 larva Ce, expression assay) PMID:32814896
- ceh-48 (One cut domain family member): (L4 larva Ce, in situ reporter) PMID:32814896
- ceh-58 (Homeobox domain-containing protein): (L4 larva Ce, expression assay) PMID:32814896
- ceh-74 (Homeobox domain-containing protein): (L4 larva Ce, in situ reporter) PMID:32814896
- ceh-82 (Homeobox domain-containing protein): (L4 larva Ce, in situ reporter) PMID:32814896
- ceh-88 (Homeobox domain-containing protein): (L4 larva Ce, in situ reporter) PMID:32814896
- ceh-89 (Homeodomain-only protein): (L4 larva Ce, expression assay) PMID:32814896
- dkf-1 (Serine/threonine-protein kinase dkf-1): (Nematoda Life Stage, in situ reporter) PMID:16613841
- dmd-3 (Doublesex- and mab-3-related transcription factor dmd-3): (adult Ce, expression assay) PMID:30599092; (L4 larva Ce, expression assay) PMID:30599092
- dop-1 (Dopamine receptor 1): (Nematoda Life Stage, in situ reporter) PMID:14739932
- dop-6 (G-protein coupled receptors family 1 profile domain-containing protein): (Nematoda Life Stage, in situ reporter) PMID:33378642
- eat-4 (Major facilitator superfamily (MFS) profile domain-containing protein;putative vesicular glutamate transporter eat-4): (Nematoda Life Stage, in situ reporter) PMID:24243022; (Nematoda Life Stage, in situ reporter) PMID:33378642
- exc-7 (RRM domain-containing protein): (newly molted young adult hermaphrodite Ce, expression assay) PMID:32550450
- flp-11 (SPLDEEDFAPESPLQ-amide): (Nematoda Life Stage, in situ reporter) PMID:15236235
- gnrr-6 (G-protein coupled receptors family 1 profile domain-containing protein): (Nematoda Life Stage, in situ reporter) PMID:32555288
- ida-1 (Receptor-type tyrosine-protein phosphatase-like ida-1): (Nematoda Life Stage, in situ reporter) PMID:15180830; (Nematoda Life Stage, in situ reporter) PMID:15044551; 1 more
- inx-19 (Innexin-19): (Nematoda Life Stage, in situ reporter) PMID:33378642
- lim-7 (LIM/homeobox protein lim-7): (L4 larva Ce, in situ reporter) PMID:32814896
- lin-41 (Protein lin-41): (Nematoda Life Stage, expression assay) PMID:35622497
- mab-23 (DM domain-containing protein mab-23): (Nematoda Life Stage, in situ reporter) PMID:12231628
- ncr-1 (NPC intracellular cholesterol transporter 1 homolog 1): (Nematoda Life Stage, in situ reporter) PMID:15509773
- nmgp-1 (Neuronal Membrane GlycoProtein): (adult hermaphrodite Ce, in situ reporter) PMID:34816431
- nmr-1 (LITAF domain-containing protein): (Nematoda Life Stage, in situ reporter) PMID:33378642
- nob-1 (Homeobox protein nob-1): (Nematoda Life Stage, in situ reporter) PMID:35226663; (L4 larva Ce, in situ reporter) PMID:32814896
- ocr-2 (Ion transport domain-containing protein): (Nematoda Life Stage, in situ reporter) PMID:33378642
- odr-2 (Homolog of Odr-2 (Two);Protein quiver;Protein sleepless): (Nematoda Life Stage, in situ reporter) PMID:33378642
- pezo-1 (Piezo-type mechanosensitive ion channel component 1): (Nematoda Life Stage, in situ reporter) PMID:35100363
- php-3 (Homeobox protein php-3): (Nematoda Life Stage, expression assay) PMID:35226663; (L4 larva Ce, expression assay) PMID:32814896
- plr-1 (putative E3 ubiquitin-protein ligase plr-1): (Nematoda Life Stage, in situ reporter) PMID:24401370
- ptl-1 (Microtubule-associated protein): (Nematoda Life Stage, in situ reporter) PMID:21408209
- rcan-1 (Calcipressin-like protein): (Nematoda Life Stage, in situ reporter) PMID:21408209
- srab-12 (Serpentine Receptor, class AB (class A-like)): (Nematoda Life Stage, in situ reporter) PMID:15618405
- srh-127 (Serpentine Receptor, class H): (Nematoda Life Stage, in situ reporter) PMID:29293491
- srv-8 (Serpentine Receptor, class V): (Nematoda Life Stage, in situ reporter) PMID:29293491
- tmc-1 (Transmembrane channel-like protein 1): (Nematoda Life Stage, in situ reporter) PMID:25695879; (Nematoda Life Stage, in situ reporter) PMID:36369281
- unc-73 (CRAL-TRIO domain-containing protein;DH domain-containing protein;Rho guanine nucleotide exchange factor 26;Triple functional domain protein): (Nematoda Life Stage, in situ reporter) PMID:9529254
- unc-86 (Transcription factor unc-86): (Nematoda Life Stage, in situ reporter) PMID:33378642; (Nematoda Life Stage, immunohistochemistry) PMID:2257628; 1 more
- unc-9 (Innexin;Innexin unc-9): (Nematoda Life Stage, in situ reporter) PMID:19621339
- vab-7 (Homeobox protein vab-7): (L4 larva Ce, expression assay) PMID:32814896

Structure: PHCR
Neuron, striated rootlet in male, possibly sensory in tail spike
Identifier: WBbt:0004118
Parent terms: is a lumbar right ganglion neuron; is a PHC
